Organism: Xenopus laevis
Source: Alliance of Genome Resources disease annotations
Evidence codes: IEA electronic annotation

Associated genes (2):
- atp6v0c.L (ATPase, H+ transporting, lysosomal 16kDa, V0 subunit c L homeolog): implicated via orthology, IEA based on ATP6V0C (Hsa)
- atp6v0c.S (ATPase, H+ transporting, lysosomal 16kDa, V0 subunit c S homeolog): implicated via orthology, IEA based on ATP6V0C (Hsa)

Disease: early-onset epilepsy 3
An epilepsy characterized by infantile or childhood onset of various types of seizures with variable global developmental delay and intellectual disability that has material basis in heterozygous mutation in the ATP6V0C gene on chromosome 16p13.3.
Identifier: DOID:0070472
Synonyms: early-onset epilepsy 3 with or without developmental delay; EPEO3
Parent terms: is a autosomal dominant disease; is a early-onset epilepsy
